ZNF385C (zinc finger protein 385C)
Homo sapiens, ChEA3 tissue library, upper GI

Content: genes co-expressed with the factor in samples of this tissue

Co-expressed genes (300):
HSD17B2, FMNL1, EID2B, RP11-795F19.5, GPR34, PODNL1, FAM231D, GPR26, AC002429.5, MEI4, FABP5P10, DFFB, CCL27, RP11-1223D19.1, POGLUT3, TUBA8, PLEKHA2, DAND5, RP11-93K22.1, STRA6, NMNAT1P1, RPS3AP30, ZNF385D, RP11-326E7.1, NAV3,
ZNF566, RP11-151H2.3, GTF2H2, HESX1, PARP16, KIR3DX1, AC008264.4, HCAR1, SLCO5A1, UGT2B4, ENO4, NBPF25P, SKP1P1, UCHL3, CARHSP1, AGMAT, USP8P1, RP11-64C12.3, ATP5MC1, PHF7, TMEM52B, KIZ, MICE, ACSM2B, CHFR,
RPL12P16, DCAF4, AC073135.8, CICP6, SEPTIN14P19, FLRT1, PLD4, SMIM31, METTL21A, NCOR1P1, C4orf36, ASRGL1, LCTL, OTOG, ATP6V0D2, GBGT1, LINC00674, TNNI3K, GFI1B, RP11-894J14.5, CLVS1, GTF2IP20, PRR29, PWWP3B, RP11-515E23.1,
RPL23AP2, NARS2, PRSS36, ZNF626, PAAF1, CLEC2D, CTB-167G5.6, LY6G6E, HLA-DPB2, MEF2C, TRAV39, ADAM3A, HRH2, NRBF2P4, ZNF518A, SCAMP1, RP11-226E21.4, APCS, CALHM6, SPATA6L, H3C9P, SALL1, CCDC152, SLC22A12, RPL41P2,
RP11-568K15.1, RBM17P3, AC025335.1, ZNF891, ANKDD1A, RPS20P22, HNMT, LAIR1, IPO5P1, RTL8C, DUSP28, NUPR2, RP11-730A19.5, CYP51A1P3, HNRNPA1L3, SIDT1, ZNF969P, RCAN3, GTF2IRD2, FAM153B, XXBAC-BCX105D18.9, FABP5P1, KIF28P, CTB-161M19.2, METTL1,
TDRD1, CLLU1, SLC13A4, PPT2-EGFL8, RP11-266I3.1, DUXAP9, ZNF383, GDF5-AS1, ACSM3, FTCDNL1, DAPK2, MAF, RPS6KA5, SNX29P2, RP11-632K20.2, DNMT3L, ZNF347, NUP37, CATSPERB, EEF2KMT, PTCHD3P1, RHEX, ZSCAN4, RP11-204M4.2, PPP1R2,
TP53, BRD3OS, RP11-89K11.1, ABCC10, IQANK1, VPS11, ACAA1, RASA3, POU5F1B, TMEM216, COX7BP2, SIGLEC14, MYADML, ANXA2R, ZNF490, DEFB109D, SIGLEC9, LILRB1, RPL34, ZKSCAN7, RPSA2, LIN28B, MBL1P, KCNA7, TMED11P,
LRRC77P, MAN1C1, RP11-804M7.1, ACSL6, CPAMD8, TMEM126A, SLC25A29, RP11-451G4.2, RP11-345J13.1, SLC37A4, RP11-204K16.1, ARGFXP1, GFOD3P, MYADM, FBXW12, BMS1P2, FRMPD3, SNX20, RP11-17M15.2, RP11-184J23.2, AC007326.1, POLK, AAMDC, C15orf61, ANKRD62,
TIMM8B, CD33, SIGLEC7, GPSM3, CRX, BRI3BPP1, RP11-747I9.1, SPACA1, UNC13C, FLVCR2, MRPL52, ASB15, SEC22B, AHI1, CCNE2, ZNF486, SERHL2, LILRB5, FOXD1, LYRM9, AL365273.1, PIP5KL1, SSTR2, RASGRP3, AP003419.11,
HSPBAP1, JPH1, ALPK1, TTC6, SLC60A2, STC1, CDKL5, LMOD2, LY6L, AC004453.8, SBF2, LMO7DN, SPAAR, GS1-600G8.4, CASP8AP2, P4HA1, AC254788.1, PKD2L2, RPL24P8, STAC3, AC073072.1, ZNF701, TMEM209, CTC-312O10.2, SNX22,
ZNF200, FAM238A, RUFY2, ACSM5P1, RP11-402G3.3, EDNRB, RP11-106M3.2, TEN1, LAPTM4A, CAPN3, MGARP, GS1-124K5.8, MTATP6P29, SLC35E3, BMS1P1, GPATCH1, AC023908.1, PRAC2, LILRB4, CXCR4, BTF3P7, CCDC179, CTD-2015H6.2, CDC50CP, EIF4ENIF1,
ZNF587P1, PRIM2, GNG7, FBXO24, ANGPT4, AC068831.11, MYO18B, RBM8A, NR2C2AP, RP11-395A23.1, DEFB109A, GALT, TMEM218, GANC, MPV17L, KCNV1, MCUR1, TEX13C, LCN12, SRI, RP1-37E16.12, TRAJ54, AMY2B, ALDH3B1, ANTXRL
